Organism: Homo sapiens
Source: miEAA, NPInter mature

microRNAs (1):
- hsa-miR-106a-3p

microRNA set: RP11-491F9.8
